Organism: Homo sapiens
Source: GeneSigDB
Tissue: Intestine
Study organism: Human
Platform: Custom cDNA Array
Source paper: PMID 15273739, Table11

Genes (74):
ACOT7 AGT AHCY ALG3 ANKRD52 ANXA1 ANXA5 ARHGAP23 ARHGDIB ATP1B3 BIRC5 CCT2 CD81 CDC20 CDC25B CLDN7 COL1A1 COL1A2 COL3A1 COL4A1 COL4A2 CTSB DCAF13 DPYSL2 EIF4A3
ETV4 FBL FN1 GDF15 GNAI2 GNPDA1 GPRC5A GPX1 GPX4 IFITM1 IFITM2 IGHG3 IMPDH2 ISG15 KCNA3 KRT7 LAPTM4B LCP1 LY6E MMP7 MSLN MUM1 MYO5B NAT10 NME1
NNMT NOD1 NOL8 NPNT NRARP OLFM4 PARP14 PMEPA1 PON2 PPT1 PRC1 PRKDC PRMT1 RCN1 S100A10 SERPING1 SPARC TGFBI TGIF2 TIMP1 TMEM176A TPSB2 USP11 ZYX

Signature: Intestine_Jinawath04_75genes_UpRegulated
Table 1. The 75 most upregulated genes in diffuse-type gastric cancera a The 75 representative upregulated genes were sorted by their expression ratio ranging from the highest. b Gene functions were summarized from literature sources or according to LocusLink in NCBI (www.ncbi.nlm.nih.gov/LocusLink). c GenBank Accession number. d Median of log 2 transformed expression ratio of diffuse-type gastric cancer cases
